# calcium-dependent protein serine/threonine kinase activity (GO:0009931)

Organism: Danio rerio
Source: FishEnrichr library GO Molecular Function 2018
Set type: genes annotated to a Gene Ontology molecular function

Genes (9):
- camk4 (calcium/calmodulin dependent protein kinase IV)
- mapkapk2a (MAPK activated protein kinase 2a)
- mapkapk2b (MAPK activated protein kinase 2b)
- mapkapk3 (MAPK activated protein kinase 3)
- mapkapk5 (MAPK activated protein kinase 5)
- mknk1 (MAPK interacting serine/threonine kinase 1)
- mknk2a (MAPK interacting serine/threonine kinase 2a)
- mknk2b (MAPK interacting serine/threonine kinase 2b)
- si:ch73-60h1
